Organism: Schizosaccharomyces pombe
Source: Gene Ontology annotations
Aspect: biological process
Evidence codes: IBA biological aspect of ancestor; IEA electronic annotation

Genes annotated directly (1):
- tnr3 (thiamine diphosphokinase Tnr3/ Nudix hydrolase fusion protein): involved in, IEA; IBA

Genes annotated directly: involved in, IEA (5):
thi4, SPOM_SPCC18B5.05C, nmt1, thi20, thi201

GO term: thiamine diphosphate biosynthetic process
The chemical reactions and pathways resulting in the formation of thiamine diphosphate, a derivative of thiamine (vitamin B1) which acts as a coenzyme in a range of processes including the Krebs cycle.
Identifier: GO:0009229
Synonyms: thiamin diphosphate biosynthetic process; thiamin pyrophosphate biosynthesis; thiamin pyrophosphate biosynthetic process; thiamine diphosphate anabolism; thiamine diphosphate biosynthesis; thiamine diphosphate formation
Parent terms: is a thiamine diphosphate metabolic process; is a thiamine-containing compound biosynthetic process; is a organophosphate biosynthetic process
